Organism: Rattus norvegicus
Source: miEAA, GO Annotations indirect mature

microRNAs (22):
rno-miR-7b, rno-miR-1-3p, rno-miR-24-3p, rno-miR-320-3p, rno-miR-350, rno-miR-140-5p, rno-miR-21-5p, rno-miR-141-3p, rno-miR-214-3p, rno-miR-206-3p, rno-miR-138-5p, rno-miR-208b-3p, rno-miR-29b-3p, rno-miR-29a-3p, rno-miR-433-3p, rno-miR-34a-5p, rno-miR-93-5p, rno-miR-203a-3p, rno-miR-200a-3p, rno-miR-150-5p, rno-miR-7a-5p, rno-miR-9a-5p

microRNA set: positive regulation of blood vessel endothelial cell migration (GO:0043536)
